Organism: Caenorhabditis elegans
Source: Alliance of Genome Resources disease annotations
Evidence codes: IEA electronic annotation

Associated genes (1):
- let-754 (Adenylate kinase): implicated via orthology, IEA based on AK2 (Hsa), ak2 (Dre)

Disease: reticular dysgenesis
A severe combined immunodeficiency that is the most severe form of SCID and has material basis in mutations in the gene encoding mitochondrial adenylate kinase 2. It is characterized by congenital agranulocytosis, lymphopenia, and lymphoid and thymic hypoplasia with absent cellular and humoral immunity functions.
Identifier: DOID:0060020
Synonyms: aleukocytosis; congenital aleukia; De Vaal disease; DeVaal disease; Hematopoietic Hypoplasia, Generalized; immunoerythromyeloid hypoplasia
Parent terms: is a autosomal recessive disease; is a leukopenia; is a severe combined immunodeficiency
